Organism: Homo sapiens
Source: Enrichr library Orphanet Augmented 2021
Set type: genes associated with a disease
Resource: http://www.orphadata.org/

Genes (101):
ADAMTS5, ADAMTSL1, ADGRL4, AKT3, ANGPTL2, ANK2, APBB1, ARMCX2, BMERB1, BMPER, CACHD1, CACNA1C, CACNA2D1, CCDC3, CDH11, CDO1, CHRDL1, CNRIP1, COL4A1, COL6A1, COL6A2, CORO2B, DAAM2, DACT1, DCHS1,
DCLK1, DCLK2, DKK3, DOK5, DPYSL3, EDIL3, EDNRA, FAM13C, FAT4, FBN1, FBXL7, FGF2, FHL1, FIBIN, FSTL1, GAS1, GFRA1, GJA1, GNG11, HSPB2, HSPB6, HTRA1, ISLR, JAM2, JAM3,
KCNJ8, KCNT2, KIAA0408, LAMA2, LAMA4, LDB2, LHFPL6, LMOD1, LRCH2, MFAP4, MMP2, MN1, MSRB3, MXRA7, NAP1L3, NID2, NTM, PAMR1, PCDH18, PDGFRA, PDGFRB, PKIA, PLPPR4, PLXNA4, PRKG1,
PRRX1, PTPRD, RBMS3, RCAN2, RECK, RUNX1T1, SEMA6D, SGCB, SGCD, SLIT2, SLIT3, SPARC, SPEG, SYNM, TCEAL7, TEK, THY1, TMEM100, TMEM47, TPM2, TRO, TUB, WASF3, ZEB1, ZNF423,
ZNF521

Set: X-linked scapuloperoneal muscular dystrophy ORPHA:431272
